microRNA set: regulation of nucleic acid-templated transcription
Species: Mus musculus
Database: miEAA, miRPathDB GO Biological process mature

microRNAs (6):
- mmu-miR-450a-5p
- mmu-miR-713
- mmu-miR-369-5p
- mmu-miR-133b-3p
- mmu-miR-1932
- mmu-miR-206-3p
